# FCGR2A

Organism: Homo sapiens
Source: Enrichr library BioPlex 2017
Set type: proteins that physically interact with the named protein or belong to its complex
Resource: http://bioplex.hms.harvard.edu/

Genes (12):
APEX1 BLVRB EEA1 FAHD2A FCGR2B FCGR2C PLPBP PLS1 PPP3R1 PRTFDC1 PTPN11 TES
